Organism: Homo sapiens
Source: GenCC gene-disease validity submissions

Genes (1):
- PCARE (photoreceptor cilium actin regulator): definitive (autosomal recessive, G2P) PMID:20398884 PMID:20398886

Disease: retinitis pigmentosa 54
Identifier: MONDO:0013263
